Organism: Homo sapiens
Source: Harmonizome dataset GO Biological Process Annotations
Set type: biological process
Association: gene-biological process associations from curated gene annotations
Measurement: association by literature curation

Genes (8):
ADIPOQ, C1QC, GATA2, INHA, INHBA, PTPN2, THOC5, ZBTB46

Set: negative regulation of macrophage differentiation
Any process that stops, prevents, or reduces the frequency, rate or extent of macrophage differentiation. (Gene Ontology, GO_0045650)
Link: http://amigo.geneontology.org/amigo/term/GO:0045650
